# PMC7226813 F2

Organism: Homo sapiens
Source: Enrichr library PFOCR Pathways 2023
Set type: genes read from a pathway figure of a published paper
Resource: https://pfocr.wikipathways.org/

Genes (9):
- FOS (Fos proto-oncogene, AP-1 transcription factor subunit)
- TRADD (TNFRSF1A associated via death domain)
- TRAF2 (TNF receptor associated factor 2)
- BAD (BCL2 associated agonist of cell death)
- BID (BH3 interacting domain death agonist)
- BAX (BCL2 associated X, apoptosis regulator)
- MMP9 (matrix metallopeptidase 9)
- JUN (Jun proto-oncogene, AP-1 transcription factor subunit)
- DIABLO (diablo IAP-binding mitochondrial protein)

Study: PMC7226813
